Kinase: ERN1 (endoplasmic reticulum to nucleus signaling 1)
Organism: Homo sapiens
Source: KEA3, HIPPIE library
Content: binding partners from HIPPIE

Interacting proteins (39):
BAK1, BAX, COPS5, DERL1, DERL3, ERN1, FBXO11, HSP90AA1, HSPA5, LYPD4, MAP3K5, NMI, NT5C3A, NTAQ1, OS9, OTUB1, RIPK1, RNF13, SCGB2A2, SEC24A, SEC24B, SEC24C, SEC24D, SEC61A1, SEC61B,
SEC63, SEL1L, SRPK2, STUB1, SYVN1, TAOK3, TNFRSF1A, TP53, TRAF2, TRAF6, UCHL1, USP14, YIPF5, ZNRF4
